GO term: purine nucleoside transmembrane transporter activity
Species: Caenorhabditis elegans
Database: Gene Ontology annotations
Description: Enables the transfer of a purine nucleoside, a purine base covalently bonded to a ribose or deoxyribose sugar, from one side of a membrane to the other.
Identifier: GO:0015211
Parent terms: is a nucleoside transmembrane transporter activity
Aspect: molecular function
Evidence codes: IMP mutant phenotype

Genes annotated directly (2):
- ent-2 (Equilibrative nucleoside transporter 3): enables, IMP (transports or maintains localization of guanosine) PMID:40446206
- ent-1 (Equilibrative nucleoside transporter 3): enables, IMP (transports or maintains localization of guanosine) PMID:40446206
